Disease: cystinosis
Species: Caenorhabditis elegans
Database: Alliance of Genome Resources disease annotations
Description: A lysosomal storage disease characterized by the abnormal accumulation of cystine in the lysosomes. It follows an autosomal recessive inheritance pattern and that has material basis in mutations in the CTNS gene, located on chromosome 17.
Identifier: DOID:1064
Synonyms: CTNS; cystine diatheses; Cystine Diathesis; Cystine Disease; cystine diseases; Cystine Storage Disease
Parent terms: is a autosomal recessive disease; is a lysosomal storage disease
Evidence codes: IEA electronic annotation; IMP mutant phenotype

Associated genes (1):
- ctns-1 (Cystinosin homolog): implicated via orthology, IEA based on CTNS (Hsa); IEA based on CTNS (Hsa), Ctns (Mmu), Ctns (Rno), ERS1 (Sce), ctns (Dre) | implicated, IMP (ok813) PMID:22822152
